Influenza HA messenger RNA (Influ HA mRNA)
Therapeutic Target Database, literature-reported target

Gene: Influ HA mRNA
Synonyms: Hemagglutinin (mRNA); HA of influenza (mRNA)
Class: mRNA target
Function: Binds to sialic acid-containing receptors on the cell surface, bringing about the attachment of the virus particle to the cell. This attachment induces virion internalization of about two third of the virus particles through clathrin-dependent endocytosis and about one third through a clathrin- and caveolin-independent pathway. Plays a major role in the determination of host range restriction and virulence. Class I viral fusion protein. Responsible for penetration of the virus into the cell cytoplasm by mediating the fusion of the membrane of the endocytosed virus particle with the endosomal membrane. Low pH in endosomes induces an irreversible conformational change in HA2, releasing the fusion hydrophobic speptide. Several trimers are required to form a competent fusion pore.

Drugs by highest clinical status
Investigative: ISIS 3306
